Gene set: Dental Plaque
Species: Homo sapiens
Database: Enrichr library DisGeNET
Set type: genes associated with a disease
Resource: https://www.disgenet.org

Genes (17):
- PTGS2 (prostaglandin-endoperoxide synthase 2)
- SIRT5 (sirtuin 5)
- PARP3 (poly(ADP-ribose) polymerase family member 3)
- ZGLP1 (zinc finger GATA like protein 1)
- MT-CO2 (mitochondrially encoded cytochrome c oxidase II)
- SLC39A1 (solute carrier family 39 member 1)
- ALOX5AP (arachidonate 5-lipoxygenase activating protein)
- FBXO8 (F-box protein 8)
- TAS2R38 (taste 2 receptor member 38)
- MTAP (methylthioadenosine phosphorylase)
- LTA4H (leukotriene A4 hydrolase)
- BGN (biglycan)
- SIRT6 (sirtuin 6)
- APP (amyloid beta precursor protein)
- APOE (apolipoprotein E)
- GLP1R (glucagon like peptide 1 receptor)
- GCG (glucagon)
